# Kinome_765

Organism: Homo sapiens
Source: DSigDB
Evidence: kinase inhibitor profiling, Roche panel

Targets (1):
- AURKB (aurora kinase B): Ki 3.16228 nM
